NAV3 (Homo sapiens): relations recorded in MSigDB transcription factor motif sets

NAV3 has its expression controlled by BPTF; CBFA2T2; CBFA2T3; CDX2; CEBPG; FOXA1; FOXC1; FOXI1; FOXJ1; FOXO4; LEF1; MEIS1; MYOG; NF1; PITX2; REPIN1; RUNX1; SRY; TAL1; TCF3; TFAP4; ZEB1.